Klf4 (Kruppel-like transcription factor 4 (gut)) (part 5 of 8)
Mus musculus, UniBind robust binding sites

Method: ChIP-seq peaks with a well-placed motif match, within 1000 bases of a transcription start site; from most of the collection's experiments

Genes with a site, most supported first, continued:
ENSMUSG00000096357, Saxo6, Grip1, Hmga2, Msrb3, ENSMUSG00000086522, Lemd3, D930020B18Rik, R3hdm2, Pan2, Zc3h10, Ikzf4, Itga7, Pes1, Hormad2, Ccdc117, Nacad, Gm11992, Sun3, Peli1, ENSMUSG00000085772, Spdl1, Pttg1, Slu7, Rnf145,
Ebf1, Gm37695, ENSMUSG00000076031, Cyfip2, Med7, Irgm1, Lyrm7, Gm12262, Pld6, Rasd1, Shmt1, Aldh3a1, Slc47a2, B9d1, ENSMUSG00000060808, Dnah9, Gm12296, Pik3r5, Mfsd6l, Ctc1, Aurkb, Zbtb4, Ybx2, Arrb2, Psmb6,
Inca1, Trpv3, Pitpna, Nsrp1, Mir423, ENSMUSG00000081924, Dhrs13, Dhrs13os, Mir144, ENSMUSG00000070065, ENSMUSG00000104813, Slc13a2, Sarm1, Adap2, Adap2os, Rnf135, Rhbdl3, Ccl2, Slfn10, Ppm1d, Brip1, Brip1os, Abcc3, Xylt2, Gm11542,
B4galnt2, Hoxb6, Pnpo, Scrn2, ENSMUSG00000085586, ENSMUSG00000093004, Cwc25, Plxdc1, Gm11629, Cdk12, Pgap3, Ormdl3, Thra, Wipf2, Krt20, Gm52966, Nt5c3b, Klhl11, Vps25, Etv4, ENSMUSG00000086283, Sppl2c, Ace, Gm11649, Cacng5,
ENSMUSG00000075437, Mrpl58, Caskin2, Trim47, St6galnac2, Usp36, Sgsh, Slc26a11, Rptor, Slc38a10, ENSMUSG00000085636, 0610009L18Rik, Matn3, Mycn, Gm48558, Greb1, ENSMUSG00000113093, Gm48525, Gm48667, Grhl1, ENSMUSG00000066553, F730043M19Rik, Hdac9, Stxbp6, Nova1,
Coch, Ap4s1, Dtd2, Mettl28, Srp54a, Insm2, Foxa1, 9330151L19Rik, Gm49383, L2hgdh, Dmac2l, Trim9, ENSMUSG00000112945, Trmt5, Slc38a6, Gm33929, Rab15, Rdh11, Gm47766, Smoc1, Zfp410, Gm47484, Fos, Ttll5, Erg28,
Tgfb3, Gm48008, Gm47132, Cpsf2, Ndufb1, Ddx24, Dicer1, D430019H16Rik, Gm32635, ENSMUSG00000082203, Coa8, Bag5, Mir203, Kif26a, Tmem179, Adss1, ENSMUSG00000097476, Inhba, Zkscan4, H3c8, ENSMUSG00000100760, Snrnp48, Elovl2, Gm26877, Phactr1,
Gm47781, Sema4d, Higd2a, Nop16, Cxcl14, Ubqln1, Fbp2, Gm47603, Zfp712, ENSMUSG00000114516, Zfp87, Gm26965, Zfp748, 9430065F17Rik, Zfp85, Clptm1l, Zfp72, ENSMUSG00000112964, Arsk, Skic3, Gm47210, Gm32351, Ankdd1b, Ptcd2, Mrps27,
Ercc8, Ndufaf2, Fst, Mocs2, Itga1, Gm49395, Thrb, Rtraf, Ecd, Fam149b, Zswim8, C130012C08Rik, Rft1, Ercc6, Gprin2, Wapl, ENSMUSG00000115007, Gm49032, Ghitm, Ptgdr, Gm16976, Gm18811, Ap5m1, Exoc5, Klhl33,
Gm26328, Ift88, Mir124a-1, Hmbox1, Ints9, Ppp2r2a, Ppp3cc, Lgi3, Rcbtb2, Gpalpp1, Nufip1, Enox1, Pcdh9, Gpc5, Gpr180, Timm8a2, ENSMUSG00000075465, Plcxd3, Slc1a3, Marchf11, Gm19883, Gm32618, Vps13b, ENSMUSG00000115834, Mal2,
Zhx2, Ndufb9, Tatdn1, Efr3a, Trappc9, ENSMUSG00000116413, Cbx6, Npcd, Tab1, Mgat3, Grap2, Tnrc6b, L3mbtl2, Gm17597, Ccdc134, ENSMUSG00000075511, Alg10, Mir7648, Abcd2, Yaf2, Pus7l, Irak4, 4833422M21Rik, Slc38a4, Senp1,
ENSMUSG00000097150, Zfp641, Slc4a8, Acvrl1, Krt8, Hmox2, Mgrn1, Sec14l5, Tvp23a, Rmi2, Rsl1d1, 2610020C07Rik, Gm25276, Gm49432, Rrn3, Gm49538, Aifm3, P2rx6, Lrrc74b, Tango2, Vwa5b2, Gm49748, Magef1, Eif4a2, Il1rap,
Atp13a3, Dynlt2b, Pcyt1a, Iqcb1, Igsf11, Boc, Atg3, Slc35a5, Alcam, Trmt10c, Senp7, Crybg3, Cadm2, Mir99ahg, Btg3, Ncam2, Adamts1, Atp5po, ENSMUSG00000087190, ENSMUSG00000099268, ENSMUSG00000116608, Cbr1, Ripply3, Erg, Mx2,
ENSMUSG00000023795, Fndc1, Acat3, Tcte2, Gm49936, Prdm9, Zfp983, ENSMUSG00000117070, Bicdl2, ENSMUSG00000117488, Prss30, Pgp, Rab26, ENSMUSG00000117423, Telo2, Clcn7, Antkmt, Rgs11, Mir3083, Tff2, ENSMUSG00000118157, Cyp4f17, Zfp763, Zfp81, Kank3,
Cd320, Gm19412, H2-K1, Psmb8, 1110038B12Rik, Gm25744, Clic1, Ly6g6e, Bag6, H2-D1, ENSMUSG00000093921, Trim39, Trim15, Ppp1r11, ENSMUSG00000118642, Drc5, Polr1c, Yipf3, Ubr2, Treml2, Sema6b, Gpr108, Ddx11, Lpin2, Gm25406,
Ttc27, Cebpz, Ndufaf7, Lrpprc, Six3os1, ENSMUSG00000098323, ENSMUSG00000099332, Nrxn1, Crem, Gata6, Gm53018, Elp2, Ercc3, Wdr36, Ndufa2, Ik, Hdac3, Pcdh1, ENSMUSG00000089983, Cdo1, Ap3s1, Atg12, Gm33732, Afap1l1, Sh3tc2,
Atp8b1, Sec11c, Prelid3a, Mapk4, Gm23301, Atp5f1a, Setbp1, Gm45871, Aldh3b1, Unc93b1, Gstp3, Cdk2ap2, Coro1b, ENSMUSG00000093346, Rhod, A930001C03Rik, Sptbn2, Peli3, Brms1, Sf3b2, Gm50203, Cst6, Cdca5, Zfpl1, ENSMUSG00000052188,
Snora57, 1810009A15Rik, Mir5136, Gm49416, Asrgl1, ENSMUSG00000024658, Zfp91, Lpxn, Gm44505, Trpm3, Pabir1, Gldc, Rbp4, Pi4k2a, Got1, Nkx2-3, ENSMUSG00000117958, Gm50334, Pdzd7, Btrc, ENSMUSG00000114673, Kcnip2, Fbxl15, Sufu, ENSMUSG00000092966,
Itprip, Cfap58, Smc3, Rbm20, Adra2a, Zdhhc6, Vti1a, ENSMUSG00000043623, Fam204a, Eif3a, Suv39h2, Ccdc3, Sec61a2, ENSMUSG00000085818, ENSMUSG00000087485, Cacnb2, ENSMUSG00000075525, Gm13330, Cysrt1, Abca2, Notch1, Coq4, Trub2, Endog, Gm13427,
LOC139307843, ENSMUSG00000050592, Gm13412, Ttll11, Gpr21, Lhx2, ENSMUSG00000108210, Nr5a1, Kif5c, Rif1, Cacnb4, Gm13571, Tank, Fastkd1, Ppig, Mettl5, ENSMUSG00000085735, Gorasp2, Gm26558, Chrna1os, Atp5mc3, Hoxd9, Gm28793, 9430019J16Rik, Fam171b,
Calcrl, Agbl2, Psmc3, Gm13778, Nr1h3, Ddb2, Arfgap2, Harbi1, Atg13, Ext2, Cd59a, Tcp11l1, Mettl15, Kif18a, Lin7c, Emc4, Ivd, Rpap1, Sptbn5, Snap23, Dusp2, Chchd5, Gm28196, Snrpb, Ap5s1,
Pank2, Bmp2, Pcsk2os1, Gm5535, Sec23b, Gm14114, Gzf1, ENSMUSG00000074737, Acss1, E130215H24Rik, Abhd12, Rbck1, Tpx2, Necab3, ENSMUSG00000085317, Manbal, R3hdml, Pigt, Spata25, Ctsa, Neurl2, Slc12a5, Slc2a10, Gm20431, Peds1,
ENSMUSG00000086348, Col9a3, Gm14342, Kcnq2, Zgpat, Arfrp1, Fabp12, Mir124a-2, Mir124-2hg, ENSMUSG00000065361, ENSMUSG00000102505, Sox2ot, Bbs7, Trpc3, ENSMUSG00000106441, Fat4, 6430590A07Rik, ENSMUSG00000103843, Naa15, Gm20402, Cog6, ENSMUSG00000085174, Ccna1, 4931419H13Rik, Mme,
Lekr1, Ppm1l, Platr10, Gm26771, Sh3d19, Kirrel1, Pear1, Ntrk1, ENSMUSG00000092876, Mir9-1, Cct3, Tsacc, ENSMUSG00000074479, ENSMUSG00000105654, Thbs3, Rab13, Creb3l4, Crtc2, ENSMUSG00000105350, Crnn, Ctsk, Anp32e, Vtcn1, Atp1a1, Kcna3,
Psrc1, Gm12522, Ntng1, Gm43444, Dnttip2, Gm4610, Tram1l1, ENSMUSG00000106230, Slc39a8, Adh7, Eif4e, Mir1956, Ttll7, ENSMUSG00000105698, Nexn, Usp33, Gm43859, Cryz, Tyw3, ENSMUSG00000085084, 1810013D15Rik, Cth, Gdf6, Runx1t1, Cpne3,
Rars2, Orc3, Slc35a1, Platr9, Rigi, Gm829, ENSMUSG00000085876, Zfp37, Slc31a1, Fkbp15, Zdhhc21, Ttc39b, Gm12608, ENSMUSG00000098669, Tmem59, Tceanc2, Rab3b, Ttc39a, Tmem275, Gm26330, Kdm4a, Ppie, Ndufs5, Gnl2, Eva1b,
Tekt2, Clspn, Zscan20, Zfp362, Bsdc1, 1700003M07Rik, Serinc2, Zcchc17, Snrnp40, ENSMUSG00000084869, Mir7227, Selenon, Ifnlr1, Kdm1a, Hspg2, Rap1gap, Sh2d5, Cda, Atp13a2, Plekhm2, Slc25a33, Gm13067, Gm13091, Zbtb48, Gm13096,
Rpl22, Chd5, Nphp4, Lrrc47, Gm43825, Steap4, ENSMUSG00000105068, Gsap, Reln, Klhl7, ENSMUSG00000089475, Kcnk3, Spon2, Mxd4, Gm43458, Ppp2r2c, Tapt1, Gm42984, Smim20, Gm43721, ENSMUSG00000107125, Gm43279, Shisa3, ENSMUSG00000106947, Lrrc66,
Igfbp7, Cxcl1, Ccdc158, 2010109A12Rik, Ccni, Prkg2, ENSMUSG00000087791, Vamp9, Plac8, Thoc2l, Rpl5, Cplx1, Dgkq, Lrcol1, 1700028D13Rik, Cryba4, Svop, Myo1h, Fam222a, Mir7028, Unc119b, Hrk, Acad12, Bcl7a, ENSMUSG00000087336,
Mphosph9, Mtrfr, Castor2, Gm15627, Rfc2, Eln, ENSMUSG00000107318, Mlxipl, ENSMUSG00000085026, Zp3, Prkrip1, Srrt, Irs3, Stag3, Zfp68, Gm42815, Ccz1, Gm15709, Atp5mf, Flt3, 2210417A02Rik, Gm15409, Medag, Ppp1r9a, A430035B10Rik,
Samtor, ENSMUSG00000098767, Tmem229a, Akr1b1, Creb3l2, Gm26008, Mkrn1, Gm10244, Agk, Fam131b, Zfp786, AI854703, Gimap9, Mir196b, Hoxa13, ENSMUSG00000098484, Gm16499, Tril, ENSMUSG00000086946, Vopp1, Gm44060, Thnsl2, Dqx1, 1700003E16Rik, Wdr54,
Vax2os, Cyp26b1, C87436, ENSMUSG00000101655, Aak1, 2610306M01Rik, Antxr1, Hdac11, 4930590J08Rik, Arl6ip5, Gpr27, ENSMUSG00000107558, Gxylt2, ENSMUSG00000084157, Lrrn1, ENSMUSG00000044574, Camk1, Rpusd3, Gm44331, Cand2, Cacna1c, Eno2, Cdca3, Usp5, Gpr162,
Tnfrsf1a, ENSMUSG00000101162, Gm10415, Clec2g, Mansc1, Lockd, Kcnj8, Gm15687, Fgfr1op2, Ints13, Pthlh, Ipo8, 2610017A05Rik, ENSMUSG00000085355, Syt5, Brsk1, Il11, Isoc2b, U2af2, Gm45133, Zfp444, Zfp551, Nop53, ENSMUSG00000093249, Meis3,
Gng8, ENSMUSG00000108671, ENSMUSG00000086533, Trappc6a, Bloc1s3, Apoc1, Apoe, ENSMUSG00000108523, Prr19, Bckdha, Exosc5, Axl, Snrpa, Actmap, Paf1, Med29, Lgals7, Gm16282, Zfp84, Zfp260, Krtdap, ENSMUSG00000092191, Zfp175, Gm44818, Klk9,
Rps11, Gm45713, Flt3l, Slc17a7, Cd37, Fut1, Nipa2, ENSMUSG00000087178, Gabrb3, Mkrn3, Peg12, Otud7a, 4930554H23Rik, Nsmce3, ENSMUSG00000109329, Pgpep1l, Arrdc4, ENSMUSG00000108460, ENSMUSG00000108506, Vps33b, Prss23, Hikeshi, Fam181b, Kctd14, Aamdc,
Aqp11, Plekhb1, Trim6, Smpd1, Rps15a, Mosmo, ENSMUSG00000097343, Cacng3, Slc5a11, Tlcd3b, Doc2a, Asphd1, Prrt2, Stx4a, Hmx3, Chst15, Nkx1-2, Eef1akmt2, Fuom, Sirt3, Psmd13, Ifitm3, Pkp3, Sigirr, Pidd1,
Syt8, Tnni2, Lsp1, Kcnq1, Gm44621, Rab20, Grtp1, ENSMUSG00000099338, Atp7b, Alg11, Adam5, ENSMUSG00000097442, Ppp1r3b, Gm45469, Trmt9b, Tlr3, Gm45542, Vegfc, Sh2d4a, Cilp2, Tm6sf2, Nr2c2ap, ENSMUSG00000087408, ENSMUSG00000109523, Lsm4,
Klf2, Rasd2, Nr3c2, Ednra, 1700092C02Rik, Zfp827, Noazfp, Ptger1, Yju2b, Farsa, Gcdh, ENSMUSG00000003812, Sall1, Gm45640, Lpcat2, Mt4, Pllp, Plekhg4, Kctd19, Lrrc36, Pskh1, Psmd7, Txnl4b, Dhx38, Il34,
ENSMUSG00000085068, Tmem170, Adat1, Maf, ENSMUSG00000110453, Cotl1, A330074K22Rik, Gm37497, Cog2, Tarbp1, ENSMUSG00000075864, Alkbh8, Dync2h1, Dcun1d5, ENSMUSG00000111198, Chordc1, Ppan, Dnm2, Angptl8, Glb1l2, Adamts15, Tirap, Pknox2, Robo4, Robo3,
Esam, Gm48710, ENSMUSG00000111462, Sorl1, Gm30373, C1qtnf5, Gm24166, Atp5mg, Sik3, Cadm1, Drd2, Pih1d2, Nkapd1, Dlat, 2010007H06Rik, Pou2af3, Psma4, AY074887, Tmem266, Gm47175, Ubl7, Adpgk, Gm47676, Lrrc49, ENSMUSG00000111147,
B930092H01Rik, Rasl12, Pclaf, Dapk2, ENSMUSG00000074232, Myzap, Zfp280d, Gm27253, Pygo1, Atosa, Gm5366, Gclc, Elovl5, Cgas, Gm28231, Plscr4, Gm37805, ENSMUSG00000101615, Nprl2, Cyb561d2, ENSMUSG00000102324, Traip, 4930447F24Rik, Arih2, Dclk3,
Rbms3, Acaa1a, Xylb, 5830454E08Rik, Zfp445, Cdcp1, Gm17020, Syp, Hdac6, Dynlt3, Syn1, Elk1, Septin6, Rpl39, Hmgb3, Fam3a, Prrg1, Dlg3, Med12, Rtl5, Apool, Diaph2, Gprasp1, Armcx5, Slc25a53,
Gm8061, Rragb, Ap1s2, Gm22023, Msl3, Cpa6, Gm28095, Ly96, Gm7094, ENSMUSG00000099343, Spata31e2, Lman2l, Actr1b, ENSMUSG00000041878, Tpp2, Gm28320, Ormdl1, Pms1, Gm28778, Aox3, Gm973, Cryge, Wnt10a, Ihh, Sgpp2,
Ap1s3, ENSMUSG00000065055, Mff, ENSMUSG00000097564, Chrng, Ugt1a7c, Ugt1a6b, ENSMUSG00000103292, Per2, Gm29100, Or9s15, Gm44099, Cops9, Slco4c1, Panct2, Rnf152, Gm17634, Cxcr4, Dyrk3, Mir135b, Pik3c2b, Prelp, Mgat4f, Timm17a, ENSMUSG00000054412,
ENSMUSG00000097113, Ptgs2, Ptgs2os, Edem3, Gm22489, 4930568G15Rik, Gm37856, Pbx1, Klhdc9, Ncstn, Copa, Gm37145, Ifi205, Or10aa1, Fh1, Gm37706, Desi2, 4930527J03Rik, Itpkb, ENSMUSG00000055676, Gm18036, Disp1, Brox, Taf1a, Cd34,
Ppp1r14c, Ulbp1, Sash1, Gm48546, Gm48386, ENSMUSG00000097352, Lama2, Lama4, Sobp, 9030612E09Rik, Gm17455, Cdh23, Col13a1, Tacr2, Egr2, Gm33979, Rsph14, Gm16220, Madcam1, Plppr3, Ndufs7, Gm49322, Mknk2, Smim24, S1pr4,
Gm10778, Gm25657, Chpt1, Utp20, Gm15963, Metap2, Gm18391, Gm47599, Gm23105, Gm22236, Atxn7l3b, ENSMUSG00000097185, 4933411E08Rik, Gm4065, ENSMUSG00000112716, Gm35696, Slc16a7, Os9, Dtx3, F420014N23Rik, Nipsnap1, Gm11962, Ube2d-ps, Pno1, Dnaaf10,
ENSMUSG00000092626, ENSMUSG00000085167, Pnpt1, Chac2, Gm12111, Gabrp, Nipal4, Ifi47, ENSMUSG00000082116, Rasgef1c, Trappc2b, Hspa4, Zcchc10, Sowaha, ENSMUSG00000054450, Slc36a3os, Irgm2, Zfp692, ENSMUSG00000106175, Dhrs7b, ENSMUSG00000086677, Arhgap44, Aloxe3, Cntrob, Trappc1,
Kcnab3, Tmem102, Dhx33, Smim48, Pitpnm3, Ccdc92b, Mir3971, Gm45027, Ssh2, Ankrd13b, Aldoc, Lgals9, Rab11fip4, Utp6, Asic2, Cct6b, Zfp830, Nle1, Ddx52, Bcas3os1, 2610027K06Rik, Tubd1, Rps6kb1, Smg8, Cacna1g,
Pdk2, Dlx4, Dlx4os, Gm9796, Gm11574, Tbx21, Psmb3, Rapgefl1, Top2a, Krt10, Krtap4-25, Hap1, Klhl10, Rundc1, Gm27029, Ptges3l, Rpl27, ENSMUSG00000065820, Meioc, Rprml, Wnt9b, Nsf, ENSMUSG00000075480, Cd79b, Sdk2,
Fads6, Mif4gd, Fbf1, Prcd, Mgat5b, Gm11732, Cant1, ENSMUSG00000088670, Mrpl12, Dnajc27, Ldah, ENSMUSG00000112694, Wdr35, ENSMUSG00000103287, E2f6, Trappc12, Twist1, Scin, ENSMUSG00000114166, Nubpl, Npas3, Mis18bp1, Gm31447, Klhdc1, Cdc50b,
Tmem229b, ENSMUSG00000044062, Plekhd1, Cox16, ENSMUSG00000113776, Mideas, Ptgr2, Rnf113a2, Syndig1l, Ltbp2, Dlst, Eif2b2, Ngb, Tshr, Sel1l, Ptpn21, 4930474N09Rik, Gm40557, Ttc7b, Fbln5, Lgmn, Chga, Gm45777, Serpina3i, Gm24334,
ENSMUSG00000113535, ENSMUSG00000113361, Mok, 4921507G05Rik, Ckb, Gm15995, Atp5mj, Tex22, Vipr2, Sp8, 2810429I04Rik, Akr1e1, ENSMUSG00000094772, Mtr, Heatr1, Gm48445, Gm48455, Arid4b, AW209491, H4c11, H4c12, Zfp184, Gm11280, H4c9, Acot13,
Tdp2, ENSMUSG00000085620, D930007J09Rik, ENSMUSG00000114491, ENSMUSG00000100071, Gm47523, Nhlrc1, Rnf144b, Phf2, ENSMUSG00000086889, Bicd2, Tes3-ps, Simc1, 4833439L19Rik, Slc25a48, ENSMUSG00000098962, Gm34558, Spata31d1a, Gm48488, Gm10775, ENSMUSG00000114327, Irx1, Slc9a3, Zfp825, Gm49763,
Nr2f1, Gm22661, Foxd1, Tmem171, Gm26559, Trappc13, Trim23, Shld3, Ppwd1, Cenpk, ENSMUSG00000042590, Gm48534, ENSMUSG00000114656, Il6st, Mtrex, Dhx29, Gm34586, ENSMUSG00000114962, Gm47040, Fhit, Gm47794, Rarb, Gm48162, ENSMUSG00000084942, Samd8,
Zfp503, Rps24, Gm26660, Cacna2d3, Eaf1, Mettl6, Npy4r, Fam25a, Prxl2a, Gm49123, Gm15222, Rnase1, Traj11, Cdh24, Gm17606, Tm9sf1, Gm49747, Pspc1, Cryl1, Xpo4, Cab39l, Setdb2, Rp1l1, ENSMUSG00000114316, ENSMUSG00000114980,
Scel, Obi1, 9330188P03Rik, Hs6st3, ENSMUSG00000085133, Slc15a1, Dab2, Tars1, Gm5144, Drosha, 6030458C11Rik, Matn2, Rida, Pop1, Rgs22, Atp6v1c1, Rims2, Med30, ENSMUSG00000115200, Khdrbs3, ENSMUSG00000068348, Eppk1, Sharpin, Maf1, Lrrc24,
Commd5, Rac2, Lgals1, H1f0, Gm49544, Snu13, Wbp2nl, ENSMUSG00000098901, ENSMUSG00000116219, Rtl6, Adm2, Arid2, Slc38a1, Ccnt1, ENSMUSG00000091050, Troap, Gm34284, Spats2, Gm25897, ENSMUSG00000092014, Tmt1a3, Csrnp2, Scn8a, Espl1, Gm49479,
D930007P13Rik, Zfp174, Pam16, ENSMUSG00000087168, Dexi, Clec16a, Cep20, Ppm1f, Sdf2l1, Crkl, Med15, ENSMUSG00000116777, 2510002D24Rik, Gm28539, Chrd, Gm31814, Gmnc, 9030404E10Rik, Gm49730, Parp14, Stxbp5l, Fstl1, Cfap44, Cd200, BC016579,
Phldb2, Dppa4, Morc1, Mir5118, ENSMUSG00000076360, Cpox, Arl6, 4930547E14Rik, Krtap22-2, Gm49689, A930006K02Rik, Gm49626, Gm49625, ENSMUSG00000076304, Ets2, 1600002D24Rik, ENSMUSG00000116838, Dynlt1c, Rnaset2b, Gm49721, Smoc2, Gm53023, Syngr3, Tbl3, Baiap3,
Chtf18, Rpusd1, Mcrip2, Mettl26, Gm16278, Nme4, Gm49793, Gm10505, Pi16, ENSMUSG00000118119, Gm50218, Ephx3, Gm26549, Zfp101, BC051226, Daxx, Pbx2, Zbtb12, Neu1, Csnk2b, Gpank1, Gm22589, Pou5f1, Sfta2, Pla2g7,
Clic5, ENSMUSG00000073394, Tomm6, Rftn1, ENSMUSG00000103753, Kcnh8, Gm27217, Kat2b, Dus3l, Dennd1c, Tnfsf9, Gm11110, Cntnap5c, Spdya, Heatr5b, Gpatch11, ENSMUSG00000117611, Kcnk12, 1700116H05Rik, Gm15404, Gm6225, Cul2, Gm50093, Pik3c3, Nrep,
Gm10549, Nme5, Reep2, Cxxc5, Pggt1b, Gm4840, ENSMUSG00000046487, Smim3, Camk2a, Wdr7, Fech, Poli, Gm9925, Dym, Gm50197, D330025C20Rik, Cbln2, Rttn, Mir6359, Mrpl21, Ighmbp2, Rps6kb2, Rbm4, Ctsf, Yif1a,
Fibp, Gm16538, Tigd3, Syvn1, Mrpl49, Fau, Plaat3, Wdr74, Tmem223, Fads2, Dagla, Ms4a13, 4930526L06Rik, Ostf1, Nmrk1, Dock8, Vldlr, Glis3, Gm9895, Atad1, Pank1, Ppp1r3c, Gm50112, Tnks2, Crtac1,
Pyroxd2, Cnnm1, Gm47936, Sema4g, 4833438C02Rik, Gm50270, Gfra1, Meig1, ENSMUSG00000086018, Plxdc2, Commd3, Myo3a, Il1rn, Gm13415, Clic3, Phpt1, Ajm1, Fcnaos, Cfap77, 6530402F18Rik, Cstad, Tor1b, Eng, Gapvd1, Hspa5,
Traf1, ENSMUSG00000083533, Gltd3, ENSMUSG00000081496, Gm27197, Gm13474, Gm16523, Mmadhc, Gm13483, Dhrs9, ENSMUSG00000086699, Metap1d, Scrn3, Cirsr, Hoxd13, Ift70b, Pde11a, Ttn, Ube2e3, Timm10, Accs, Fjx1, Elp4, Immp1l, Gm45346,
Ccdc34, Grem1, Rasgrp1, Gm13985, Eif2ak4, Ankrd63, Ccdc32, Rad51, Ppp1r14d, Ltk, Zfp106, Sqor, Slc27a2, Anapc1, Cpxm1, Vps16, Pced1a, Ddrgk1, Adam33, Chgb, ENSMUSG00000086650, Slc24a3, ENSMUSG00000001768, ENSMUSG00000086509, Sdcbp2,
Rspo4, Scrt2, Tcf15, Nrsn2, Defb36, Dusp15, Efcab8, Itch, Procr, Gm14169, Blcap, Emilin3, Ptprt, 9430021M05Rik, Cdh22, Spata2, Sall4, AY702102, Cyp24a1, Aurka, Cstf1, Bmp7, Mtg2, Ptk6, Helz2,
Tcea2, Hnf4g, Armc1, Gm42692, Fgf2, Slc25a31, Mfsd8, Gm2011, Mgst2, Nhlrc3, Proser1, Tsc22d2, Dhx36, Mlf1, Smc4, Ctso, Prcc, Crabp2, ENSMUSG00000103574, ENSMUSG00000078691, Sema4a, Ssr2, 1500004A13Rik, Mir92b, Chrnb2,
ENSMUSG00000077085, Mrpl9, Oaz3, Snx27, Golph3l, Gm42671, Ca14, Gm20633, Rbm8a, 6330549D23Rik, Acp6, Chd1l, Gm43075, Olfml3, ENSMUSG00000084760, Gstm5, 4933431E20Rik, Sypl2, ENSMUSG00000105961, Prpf38b, ENSMUSG00000106125, Arsj, Neurog2, Npnt, Dnai3,
Mcoln2, Lpar3, Gm43573, Ptgfr, Negr1, Ptger3, Gem, Pip4p2, Gm11837, Osgin2, Mmp16, ENSMUSG00000046219, Gm11906, Gm11916, Srsf12, Nol6, ENSMUSG00000065873, Rpp25l, Arid3c, Tmod1, Alg2, Sec61b, Cavin4, Gm11266, Frem1,
Focad, Mtap, Dmrta1, Hook1, 9530080O11Rik, 0610025J13Rik, Tm2d1, ENSMUSG00000088548, Gm12681, Atg4c, ENSMUSG00000086096, Foxd3, Dab1, Pars2, Cyb5rl, Mrpl37, Echdc2, Ttc39aos1, Dmrta2, ENSMUSG00000085256, Stil, Dmbx1, Rad54l, Lurap1, Ipp,
Tesk2, Mfsd2a, Utp11, Grik3, 5730409E04Rik, CK137956, Adgrb2, Col16a1, ENSMUSG00000085517, Hcrtr1, Snora73b, Wdtc1, Kdf1, Zdhhc18, Gm29942, Gm13131, Grhl3, E2f2, 1700013G24Rik, Eif4g3, ENSMUSG00000078519, Mul1, Pla2g5, Tmco4, Htr6,
ENSMUSG00000110296, Akr7a5, Slc66a1, Fam131c, Zbtb17, Slc25a34, ENSMUSG00000082195, ENSMUSG00000082779, Agtrap, Draxin, Exosc10, H6pd, Trp73, Wrap73, Prxl2b, Gabrd, Mrpl20, AW011738, Fzd1, Cfap69, Adam22, ENSMUSG00000085352, Fgl2, Pmpcb, ENSMUSG00000088359,
2900005J15Rik, Nom1, Tyms, Mapre3, ENSMUSG00000106229, Emilin1, Fndc4, ENSMUSG00000092275, Nat8l, Gm15650, Gm26647, Tmem128, Slc2a9, Gm7854, Gm43020, Cc2d2a, Cd38, Ccdc149, Lgi2, ENSMUSG00000093780, Wdr19, ENSMUSG00000106925, Gabra2, Corin, Slc10a4,
Cwh43, Epha5, Gm15710, Sdad1, Gm8041, Bmp3, Gm43818, Brdt, Zfp605, Tchp, Git2, Cabp1, Cox6a1, ENSMUSG00000107288, ENSMUSG00000094377, ENSMUSG00000096243, Srrm4os, Pebp1, Plbd2, Gm15547, Cux2, Gm15751, Clip1, Gm43797, Ncor2,
Dhx37, Sfswap, ENSMUSG00000104873, Gm42467, Rcc1l, B230377A18Rik, Gtf2ird2, Nsun5, Rhbdd2, Orai2, ENSMUSG00000086220, ENSMUSG00000106190, ENSMUSG00000029720, Fbxo24, Gm43493, ENSMUSG00000095016, Fscn1, Arpc1a, Ptcd1, Cpsf4, Zkscan5, Gm26597, Gm44121, Dync1i1, Sem1,
Foxp2, ENSMUSG00000098874, Cttnbp2, Kcnd2, Tspan12, Gm30270, Prrt4, Smo, Mir29a, Stra8, Ptn, Ndufb2, Gm16272, Gm44284, Zfp783, ENSMUSG00000044867, Tmem176a, Tmem176b, Stk31, ENSMUSG00000085696, Tigd2, Qrfprl, ENSMUSG00000105005, Rpl34-ps1, Dnah6,
ENSMUSG00000079511, Ccdc142, Mrpl53, ENSMUSG00000087578, ENSMUSG00000107926, Emx1, Fbxo41, ENSMUSG00000106784, Gm44152, Gm44414, Chchd6, Gm45901, Chchd4, Trh, A730049H05Rik, Kbtbd8, ENSMUSG00000085413, Frmd4b, Mitf, Gm43941, Sumf1, Cpne9, Ttll3, Brk1, Syn2,
ENSMUSG00000097486, Zfp422, C1rl, Lrrc23, Ltbr, Cd9, Kcna6, Prmt8, Itfg2, Gm44000, Gm44306, Bhlhe41, Klhl42, Bicd1, AU018091, Mir935, Ndufa3, Rps9, 9430041J12Rik, Tnni3, Ube2s, Nat14, Zfp954, ENSMUSG00000109594, Zfp128,
Nlrp5-ps, Crxos, Zfp541, Npas1, Ercc1, Gm23099, Zfp109, Ethe1, Zfp575, Grik5, ENSMUSG00000108518, Gm44641, Ltbp4, Pld3, 2310022A10Rik, Map3k10, ENSMUSG00000109143, Zfp59, Supt5, Sipa1l3, Zfp30, Proser3, Hspb6, Lin37, Cox6b1,
Uba2, ENSMUSG00000086184, Gm44837, Napsa, Med25, Rras, Fcgrt, Pth2, ENSMUSG00000076036, Ftl1, ENSMUSG00000110350, Ppp1r15a, Sack1e, ENSMUSG00000003271, Emp3, Misfa, Ptpn5, Gm44719, Pcsk6, Gm20684, Snrpa1, Anpep, Gm44951, Rccd1, Nmb,
Gm44967, Gm20744, Adamtsl3, Gm39043, Arnt2, ENSMUSG00000092071, ENSMUSG00000054061, ENSMUSG00000108405, Gm44507, Rps3, Snord15a, Gm15635, ENSMUSG00000109171, Numa1, Dnhd1, Ppfibp2, ENSMUSG00000088237, BC051019, Ipo7, Usp47, Rassf10, Pde3b, 4933406I18Rik, ENSMUSG00000030664, Tmc5,
Ccp110, Gprc5b, Gpr139, Gm45847, Gm45846, Lcmt1, Bola2, Slx1b, Gm44856, Ino80e, Hirip3, ENSMUSG00000108617, AI467606, Qprt, Fbrs, Rnf40, Cfap119, Zfp629, Hsd3b7, Trim72, ENSMUSG00000087530, Armc5, ENSMUSG00000110026, Uros, Bccip,
ENSMUSG00000109598, Spef1l, Ptdss2, Chid1, Brsk2, Gm44732, Fadd, Fcor, Gm39121, Cul4a, Pcid2, Nek5, Gm15816, Nsd3, Rnf122, Dusp4, Lonrf1, Micu3, Mir7666, Frg1, Triml2, AY512931, 2500002B13Rik, Gm45518, Pbx4,
Borcs8, Rfxank, Rab3a, Ccdc124, Mrpl34, Tmem38a, Pou4f2, Lsm6, Usp38, Clgn, D8Ertd738e, Best2, Zfp791, Gm22428, Rpgrip1l, Fto, Cx3cl1, Mmp15, ENSMUSG00000110489, Cdh5, Ca7, Gm33023, Phaf1, Atp6v0d1, Dus2,
Ddx28, ENSMUSG00000060019, Cdh1, Rps18-ps3, Mlycd, Necab2, Crispld2, Gm38379, Gm26537, Cpne7, Ntpcr, Map3k21, ENSMUSG00000110498, Gm32856, Cfap300, Cwc15, Kdm4d, Med17, Spc24, Rgl3, Pigyl, Zfp810, Gm8162, Stt3a, Gm26787,
Tmem218, Gramd1b, Gm35835, Tbcel, A030010E16Rik, Gm47205, Gm47828, AI593442, Gm1715, Atm, Npat, Pstpip1, Snx33, Pml, Loxl1, Tipin, Mtfmt, B230323A14Rik, Aldh1a2, Ccpg1, Pierce2, Pigb, Pigbos1, Myo5c, Gnb5,
ENSMUSG00000111348, Sack1b, Mto1, Gm17324, Gm25125, ENSMUSG00000103710, 9430037G07Rik, Gm16262, Pls1, Dzip1l, Ryk, Mirlet7g, Grm2, 6430571L13Rik, Mst1, Nicn1, ENSMUSG00000092915, Mir191, Wdr6, Ccdc51, Tma7, Mir6236, Tgfbr2, Gm31410, Gm17396,
Scn5a, Rpsa, Myrip, Eif1b, D830035M03Rik, Lyzl4, Exosc7, Zdhhc3, Ppp2r3d, Kcnd1, Pcsk1n, Atp6ap2, Rp2, Il13ra1, Slc25a43, Gm23613, ENSMUSG00000087390, C1galt1c1, Thoc2, Xpnpep2, Zdhhc9, Aifm1, Ldoc1, Mtmr1, Renbp,
Emd, Tafazzin, Dkc1, Gk, Pola1, Pcyt1b, Taf1, Rps4x, Atp7a, Nap1l3, Pak3, Amot, Fam120c, Phf8, Gpr173, 3010001F23Rik, ENSMUSG00000081222, Adgrg2, Phka2, Scml2, Nhs, Rab9, Eif2s3y, Rgs20, Tcf24,
ENSMUSG00000104025, Sulf1, Gdap1, Mir206, Lincmd1, Tmem14a, Rims1, Gm37906, ENSMUSG00000100280, ENSMUSG00000101223, Aff3, Il18r1, Mrps9, Fhl2, Gm8326, Tmeff2, Gm31812, Osgepl1, Maip1, Tyw5, Orc2, Gm15834, ENSMUSG00000102140, Rpe, Marchf4,
Ttll4, Nmur1, Nppc, Ecel1, Efhd1, Efhd1os, Ugt1a6a, Gm37600, Otos, Dtymk, St8sia4, Ppip5k2, Gin1, Gm26080, Dbi, 3110009E18Rik, En1, Gm29345, ENSMUSG00000101791, Lypd1, Mgat5, Pfkfb2, Gm29427, Yod1, AA986860,
Gm37676, Slc60a1, Cntn2, Lrrn2, Chit1, Adora1, Lmod1, Gm37333, Gm4258, Kcnt2, ENSMUSG00000100357, 2810414N06Rik, Gm46246, Gm29529, Rnasel, Ier5, Stx6, Acbd6, Gm37648, Gm37634, Ankrd45, Dnm3, ENSMUSG00000066752, Gm29500, Gm18407,
Rcsd1, Creg1, ENSMUSG00000103400, ENSMUSG00000099119, Adamts4, Pex19, Dcaf8, Pigm, ENSMUSG00000103367, Gm26801, Ephx1, Fbxo28, Tlr5, Mia3, Gm37800, Gm37491, Prox1, Prox1os, Tatdn3, Nsl1, Pacc1, Gm48324, B230208H11Rik, Gm40614, Arg1,
ENSMUSG00000112758, Akap7, Clvs2, Gm15939, Zup1, Tspyl4, Mfsd4b2, Fig4, Ak9, Gm29245, Gm5040, Rfx6, Gja1, Gm17148, ENSMUSG00000091184, Vsir, D830039M14Rik, Tysnd1, ENSMUSG00000105203, Gm26479, Gm31763, Rtkn2, Gstt2, Gm2628, Aire,
Pdxk, Casp14, Tektl1, Shc2, Gm47163, Gm15124, Gm15123, Uqcr11, Timm13, Lmnb2, ENSMUSG00000083808, Gipc3, ENSMUSG00000076228, Gm16106, Gna15, AU041133, Mterf2, Sycp3, Elk3, Gm16155, Plxnc1, Mrpl42, Lum, Gm18409, Lrriq1,
Gm28592, Gm26579, Gm47480, Lrig3, Ddit3, ENSMUSG00000092384, LOC139637967, Spryd4, Cnpy2, Gdf11, Gm12592, Gal3st1, Sec14l2, Osm, Emid1, Ykt6, Camk2b, Gm12017, Meis1, ENSMUSG00000085035, Gm12062, ENSMUSG00000032985, 4930524B15Rik, Nsg2, Nprl3,
Kcnip1, Rars1, Nudcd2, Hmmr, Gabrb2, Ttc1, Gm12200, Zfp354c, Zfp879, Zfp354b, ENSMUSG00000072982, ENSMUSG00000108218, ENSMUSG00000060068, ENSMUSG00000086933, Igtp, Obscn, Wnt3a, Ncor1, Pigl, Cox10, ENSMUSG00000087497, Stx8, Cfap52, Gm12305, Rpl26,
Gps2, Slc16a13, Alox12, Alox12e, Tm4sf5, Pfn1, Slc13a5, ENSMUSG00000086951, Ggt6, ENSMUSG00000109715, Doc2b, ENSMUSG00000087059, Liat1, Rpl23a, ENSMUSG00000065676, Pigs, Mir193a, Suz12, Zfp207, Psmd11, Tmem132e, Rad51d, ENSMUSG00000082726, AA465934, ENSMUSG00000081342,
Lhx1, Lhx1os, Tbx4, Med13, ENSMUSG00000095969, Pctp, Tmem100, Epn3, Mycbpap, Gm11513, Abi3, ENSMUSG00000099107, ENSMUSG00000099133, Hoxb7, Hoxb5, Skap1, ENSMUSG00000075586, Psmd3, ENSMUSG00000085955, Gm22059, Krt222, Hsd17b1, Ramp2, Wnk4, Rundc3a,
Ccdc43, Adam11, ENSMUSG00000086222, Pitpnc1, Gm11656, Sox9, Kif19a, Cd300c, Foxj1, Qrich2, Tha1, Pgs1, Engase, ENSMUSG00000086306, Nptx1, Gm11762, Cep131, ENSMUSG00000085501, Notum, Gm11774, Pfn4, Fam228b, Atp6v1c2, ENSMUSG00000113570, Gm49929,
Gm47385, Eipr1, Snx13, Bzw2, Dgkb, Nkx2-1, Pax9, Clec14a, Gemin2, Dnaaf2, Lrrc9, Dhrs7l, Gm47752, ENSMUSG00000112545, Gm26796, Rgs6, Rbm25, Gm47681, Riox1, Gm26571, Gm47447, Esrrb, ENSMUSG00000088403, Gm15745, Tmed8,
Samd15, Snw1, Ston2, Galc, Gm47439, 3300002A11Rik, Cox8c, Gm47650, Mir3069, Gm48807, 1700121N20Rik, Wars1, Wdr25, ENSMUSG00000097451, Traf3, Mark3, 2810029C07Rik, Trmt61a, Aspg, ENSMUSG00000102301, Itgb8, ENSMUSG00000096107, Pitrm1, ENSMUSG00000114017, Gm28155
